# Zscan4b (zinc finger and SCAN domain containing 4B)

Organism: Mus musculus
Source: ChIP-Atlas target genes
Method: ChIP-seq peaks within 1 kb of the transcription start site, averaged over public experiments; at most 1,000 genes are listed

Genes ranked by mean peak score (9):
- Rps29 (ribosomal protein S29)
- Oasl1 (2'-5' oligoadenylate synthetase-like 1)
- Asmt (acetylserotonin O-methyltransferase)
- Vmn2r4 (vomeronasal 2, receptor 4)
- Npm2 (nucleophosmin/nucleoplasmin 2)
- Naaa (N-acylethanolamine acid amidase)
- Snx1 (sorting nexin 1)
- Ciao2a (cytosolic iron-sulfur assembly component 2A)
- Dux (double homeobox)
